Organism: Drosophila melanogaster
Source: Gene Ontology annotations
Aspect: molecular function
Evidence codes: ISS sequence or structural similarity

Genes annotated directly (1):
- Obp69a (Odorant-binding protein 69a): enables, ISS PMID:7545907

GO term: phenylalkylamine binding
Binding to phenylalkylamine or one of its derivatives.
Identifier: GO:0008145
Parent terms: is a amine binding
